# negative regulation of protein autoubiquitination

Organism: Saccharomyces cerevisiae S288C
Source: Gene Ontology annotations
Aspect: biological process
Evidence codes: IDA direct assay

Any process that stops, prevents or reduces the frequency, rate or extent of protein autoubiquitination.

Genes annotated directly (1):
- HRD3 (ubiquitin ligase complex subunit HRD3): involved in, IDA (has input HRD1) PMID:31713515

Identifier: GO:1905524
Synonyms: down regulation of protein auto-ubiquitination; down regulation of protein auto-ubiquitinylation; down regulation of protein autoubiquitination; down regulation of protein autoubiquitinylation; down regulation of protein self-ubiquitination; down regulation of protein self-ubiquitinylation
Parent terms: is a negative regulation of protein ubiquitination; is a regulation of protein autoubiquitination
Regulates: negatively regulates protein autoubiquitination
